Organism: Arabidopsis thaliana
Source: Plant Cistrome DAP-seq (O'Malley et al. 2016)
Assay: DAP-seq on native, methylated leaf genomic DNA
Peaks: 8161
Target rule: peak summit from 1,000 bp upstream to 200 bp downstream of the gene start

Genes with a peak near their start (2436):
AT3G19240, AT4G10507, AT5G51110, AT2G39855, AT3G49440, AT4G17780, AT1G80930, NAC010, AT5G46710, AT5G22190, AT1G79640, AT1G68200, PHOT1, PRA1.B4, AT2G22660, CYP702A3, GLYI8, AT5G41110, G18F, AT5G23535, AT2G15670, AT5G44345, AT5G35631, AGL103, GAMMA-VPE,
PKT4, GNA1, AT1G64385, AT5G37220, AT5G26114, AT3G52620, AT1G34490, AT3G50990, AT3G01513, POLGAMMA1, AT1G29025, AT2G27740, PHB4, AT1G23000, AT1G68240, AT2G27520, CHX3, PHB5, AT2G18720, AT3G51325, AT1G77770, AT1G72130, AT2G26490, AT1G24430, AT1G60505,
AT1G66660, FIP2, AT3G46920, AT3G54290, AT3G52345, AT2G01023, MYB97, AT3G47400, AT5G35950, AT1G76770, AT1G29020, AKR4C8, XIP1, AT1G34070, AT1G52490, AT1G32920, AT5G65305, AT1G78720, AT1G65110, CPK29, AT5G26080, AT5G41780, AT5G06980, AT2G02410, AT1G80940,
AT1G12855, AT1G64020, AT3G48510, AT1G28860, AT1G22080, AT2G15640, AT2G17670, AT3G44006, AT5G42053, AT3G21755, AT2G17740, TPPH, AT1G22290, AT1G14688, AT1G48610, OPT5, AT2G19410, AT5G59390, BGLU46, AT2G26440, RPD1, NF-YB3, AT1G18960, AT1G10810, TRM3,
MIF3, AT3G12190, AT4G39530, AT2G24410, AT1G16860, AT2G37470, CYP96A5, AT5G16420, AT1G61470, AT3G05620, AT1G03440, AT3G58250, AT2G35430, HO4, AT5G11990, PUM22, MIR847, AT3G21650, BAM6, ACLA-2, AT3G60380, AT5G49780, AT2G29930, AT1G65130, AT3G11380,
AT1G01730, AT3G27640, AT5G39390, AT4G21700, PBB2, NCED9, AT4G27885, AT4G16920, AT1G31550, PARG2, AT4G10010, SK6, AT2G21780, AT3G11405, AT5G55330, AT5G42203, AT1G62981, TOP1BETA, ACX2, TUB4, ILR2, AT5G53960, AT2G31862, ENODL4, AT1G21340,
RSH4, AT2G15130, AT1G11684, HSBP, MYB31, PIF7, AT4G26385, EBS3, AT1G26170, AT2G25050, AT4G11590, AT1G69630, RKD4, AT3G44755, AT4G37175, FACT, AT1G71280, AT3G63003, AT2G32295, MEE66, AT1G64920, AT1G01453, AT1G59865, AT5G49900, MEE34,
AT3G58330, AT1G72620, AT3G23350, AT1G19410, AT4G25580, AT5G52430, AT4G08280, AT2G12646, BGLU5, AT1G02540, RID2, AT1G60750, AT4G23915, AT2G43730, PPa3, AT1G62130, EDD1, AT1G53180, AT4G37660, AT2G20030, UPS1, AT1G09190, AT1G07460, AT3G59110, AT2G33090,
EP1, AT1G74910, AT5G18160, AT5G49640, NAC095, AT2G21210, AT2G44130, AGP13, AT1G29210, PDLP8, AT5G40070, AT1G76200, AT3G21210, UGT74B1, SFH12, AT1G53023, AT1G67590, HT1, AT2G24170, CYP710A1, ACX5, AT5G17130, RALFL19, AT3G04600, AT4G18490,
UXS3, AT3G52285, AT3G07830, UBP18, AT4G16745, AT2G02900, AT3G55890, AT2G44730, AT3G02100, AT1G31960, SCPL7, MYB26, KRP6, AT1G46840, RING1, AT5G56400, AT5G37210, AT1G21990, AT1G27260, CPK16, AT3G45220, AT1G64563, DBR1, FAD5, AT5G44960,
SCE1, CLL1, AT1G12850, AT3G60560, AT3G04590, AT2G19890, AGL50, AT3G04200, AT2G31990, ABCG35, RUXF, SMB, AT3G01313, AT2G33190, PREP1, AT2G22200, SUC5, AT4G30650, AT1G14970, AT1G48220, WAK3, AT3G06890, AT2G34238, AT5G54930, SYTD,
AT4G12735, AT2G25360, ASAT1, CHLM, NTL8, THFS, AT5G53700, AT1G16560, AT1G49730, CYP76G1, AT3G50270, AT1G29720, AT4G12065, AT2G02970, AT4G32080, AT1G30680, AT1G30660, AT1G05700, AT1G14310, AT2G28720, AT5G37050, AT1G48400, GAD5, AT5G19440, AT1G64910,
AT1G20520, MYB64, AT3G56350, DGK1, AT1G11520, GLP4, AT2G02890, AT1G17430, AT3G43250, AT2G41780, SRO3, AT2G12170, ERCC1, AT5G59540, AT1G74820, AT3G17530, AT1G03990, cPT9, OFP10, HDG7, LCR2, AT1G52430, AT4G15820, AT3G07070, AT5G09560,
AT1G18486, OBP4, AT3G01430, AT1G65140, AT2G40450, AT1G43600, BLH11, ATPXG2, AT3G24250, AT1G71940, AT2G44090, AT1G33890, LEA3, AT1G07560, FUM2, AT2G20790, PUP6, AT5G47590, SKIP1, AT1G63855, AT1G67855, RLP3, AT1G50080, AT3G59455, AT1G16680,
LCR76, AT2G37160, AT5G24880, GMI1, CYP96A1, AT5G55060, TBL43, AT3G56050, AT5G14510, CAX6, UF3GT, AT3G25590, AT1G30757, AT5G55350, AT4G24440, CYP86C1, XTR6, AT3G27630, SQS2, AT5G16090, AT5G01740, AT5G22545, DEG9, RLK1, AT3G14595,
AT1G09400, AT3G11415, CYP718, DML1, BUB3.2, AT5G07135, AT1G80245, AT2G15300, ENODL3, C/VIF1, AT3G03852, AT1G20180, AT1G53550, AT1G66940, AT1G57720, CYP76C2, AT1G02550, AT5G39230, COBL10, KEU, AT1G53820, AT2G18193, HSFB4, AT4G12940, AT4G32785,
AT3G25600, AT5G02460, SAUR20, AT4G39300, LIN2, AT4G35030, AT5G67200, CRK23, Phox3, AT3G23770, CYP96A2, AT1G16705, THO1, AT1G61610, NdhT, AT5G61400, AT5G38396, TBL3, AT1G60240, AT1G63535, AT2G15880, RS2Z33, EXPB2, AT3G58360, AT2G38250,
RPS6, AT4G30910, MEB1, CFM3A, AT5G26130, AT5G37320, AKN2, AT3G43850, AT2G48075, BZIP28, AT5G64230, AT3G56160, SERAT2;1, AT1G51720, AT5G25470, CPK26, GSTF4, AT2G41600, MC5, AT5G52490, AT3G16600, AT1G65120, AT3G53490, hemf2, IAA29,
AOX1C, AT3G26910, BT1, AT1G64625, iPGAM2, AT3G55190, MEA, CYP76C4, AT4G11770, GALS1, AT4G24910, AT1G13930, AT4G30330, AT4G29710, HEMA3, AT1G26730, AT1G27700, MS2, AT4G00893, AT5G18920, ACR8, AT3G44400, AT3G44190, AT5G56980, AT3G13930,
AT2G34890, AT5G57887, AT1G69790, AT5G24040, TGA9, AT2G27410, MPK1, AT1G17160, HSL1, AT1G50890, RR20, AT5G25430, AT1G80150, AT2G23834, NTL, AT1G19020, ABCE3, CRK16, GSTU2, AT1G55680, TSD2, CPK20, EIR1, CYP86C3, AT5G48730,
AT2G47740, AT4G38552, AT5G60520, SPA4, AT2G30505, AT2G47880, AGL97, GAUT2, AAE15, NYC1, AT5G61390, AT5G14011, ABCC10, AT2G30550, AT4G33467, AT5G54365, AT3G21790, AT4G21260, AT5G04386, AT5G09770, CAT9, RR16, AT1G28280, AT3G47660, AT1G24575,
AT2G03850, AT4G10430, AT4G05310, AT1G28700, HGO, AT5G03480, ECA2, NAKR3, AT3G24450, CRF6, PLDGAMMA3, AT5G11820, AT5G18130, AT2G38390, AT1G09300, AT5G52880, AT3G62010, EC1.2, GSTU14, AT3G05905, SIP1, ANAC087, AGL101, AT1G76892, AT2G34300,
AT5G43520, AT5G10695, AT3G59460, TET14, bZIP43, DJ1A, AT5G52270, SIP4, AT2G29250, RPS2, ATOEP16-4, AT5G60000, AT5G65030, AT2G19080, AT5G03450, TET5, ENODL9, AIP3, AT5G18090, AT5G54062, EIF4A1, AT2G42480, AT3G05570, MIR172d, XGD1,
MEF18, AT5G17830, AT1G52450, EMB1270, EM1, AT1G15920, AT3G02280, CA2, AT4G31620, EDA35, AT2G19750, AT4G05260, RGTA2, AHL1, CARA, AT5G14690, NTMC2T6.2, AT4G16030, AT2G44320, ABCI16, IAA33, AT3G52510, AT5G63690, AT4G19360, AT1G64800,
AT5G61510, AT4G37170, AT1G74610, AT1G05960, AT2G19310, AT5G43460, GSTF12, AT5G40470, AT1G51410, XTH17, AT3G19615, AT5G57080, MPK20, ASD2, EXPA12, AT5G22870, PMT1, AT1G34575, AT1G30190, MO1, HOS3-1, AT5G06440, IDH-IV, CESA4, AT2G40230,
APK2A, PANC, SYP112, AT5G53680, AT5G38390, AT1G75290, AMY1, EMB3006, AT5G25840, MYB88, AT2G05420, AT3G21338, TRM14, AT3G30805, RALFL20, MYB83, AT3G57020, CAP1, CRD1, AT4G38870, AT1G30830, AT2G18190, AT1G76630, AT1G20750, AT2G30942,
HDA2, AT5G33421, AT2G38150, AT3G01190, AT5G22850, AT1G13370, AT3G17620, IQD3, AT1G75870, SAUR27, AT5G58990, AT5G54820, AT5G67040, TPX2, AT1G80750, AT4G03290, AT3G06640, AT1G64680, AT1G44080, AT4G26582, AT1G72645, CDG1, ABCB11, CTL2, AT3G47080,
AT2G45750, PUB15, AT2G35330, AT4G38560, AT5G56520, ZAT11, AT1G06645, AT5G58980, AT2G40250, TFIIB, GH9B5, AT5G65920, scpl28, AT1G13380, GFAT, AT3G45400, AT5G22660, AT3G25577, AOX1B, VEL1, AT2G25052, ML3, AT1G43630, AT4G19820, MEE48,
AT3G06220, AT1G58037, AT5G51540, RPN12b, AT2G15128, AT2G34990, AT1G23250, AT5G16285, AT4G37710, AT3G27150, AT1G61880, AT3G16350, LSF1, AT5G35660, AT3G16680, TCH4, KT1, FIB1, AT4G05380, AT1G44180, AT1G26430, AT4G31200, AGL56, CYP710A3, AT2G03660,
AT3G03770, AT1G05510, AT2G39790, AT4G01535, MKK8, NDB1, DEG3, AT5G55150, AT1G13750, JAC1, RIC4, CYSA, FRA1, SEC1B, AT5G01150, AT3G30705, EMB2758, AT4G34150, AT2G32130, AT3G26010, AT3G09540, AT1G48970, PUP3, LAS, AT1G73040,
AT4G18080, AT2G06908, AT5G04267, AHA10, AT5G16200, ABCD2, AT5G60530, AT1G52220, AT1G28650, AT2G44260, BAT1, AT4G31170, AT3G11770, sks14, SAUR26, NFS1, XLG1, CRL, AT4G02230, CYP98A9, AT1G21790, AT5G37200, AT1G72590, GGT3, AT5G35375,
AT3G48210, AT1G20920, AT1G21480, AT3G60075, bZIP75, AT5MAT, AT1G29580, AT5G02480, AT1G79240, FLA12, AT1G06923, AT3G46890, AT3G51670, AT5G46510, IRX1, AT4G19830, AT2G21220, AT5G05910, DUR, AT1G50575, AT5G42050, MOL1, AT2G35945, AT3G18840, CYC1BAT,
AT1G70120, FSD3, AT3G06880, HLS1, AT3G12850, AT1G75260, MIOX2, AT1G18490, AT3G05746, RPT5A, MIR416, AT3G52260, AT5G37420, EDA30, UGT76C1, AT1G74870, AT4G39670, CIP1, AT3G19610, AT3G60960, AT1G30440, AT5G06220, MBD4, AT1G20800, AT2G36920,
KPL, AT1G63100, ERL1, RK3, DCP1, AT5G07600, AT3G28790, HCEF1, AT1G16858, AT5G26100, AT4G08351, AT4G28430, FLA21, AT5G60070, AT1G49110, AT5G67540, PIRL3, AT4G27890, AT1G35420, AT3G23255, AT5G55450, AT1G01180, AT4G08730, AT3G20850, CYP71B9,
AT5G57345, AT5G60310, AT2G31130, INP1, AT4G39930, AT5G04390, AT2G16810, AT4G16355, AT2G29300, AT1G05270, AT2G40860, AT4G29103, AT4G33170, AT1G76370, AT3G50290, CYP96A4, E13L3, AT1G30755, AT1G10090, AT1G07450, AT5G23390, AT2G21760, AT3G51360, AT1G61760, CKS,
AT5G03490, AT5G59385, AT1G10340, AT1G16225, AT1G50470, ASP4, AT3G61790, ACYB-2, CLE16, AT1G73320, AT4G08640, AT2G03565, AT4G29905, ChiC, PAP28, AT1G31080, AT3G07820, AT5G47510, EMB1674, AT5G53635, APX6, AT3G57850, AT3G03847, GXM3, ARO4,
AT4G35670, MMH-1, FAB1B, UGT73C6, IPT2, HOG1, AT3G02670, RLP47, ARO1, AT4G33150, AT1G50870, UBQ11, AT2G37150, NAC083, AT2G04900, AT1G64600, AT1G04960, AT1G29640, AT1G20170, ALDH3H1, ACHT3, PAB1, AT3G61300, AT4G28370, CYCA3;3,
AT1G66930, AT1G75090, AT1G16770, AT1G11860, MYB119, AT3G10986, PLA2-GAMMA, AT5G56452, AT3G21781, AT4G10420, XRCC3, RLP21, SUC7, AT5G55055, HCF173, CBL3, AT3G44780, AT5G43450, AT4G12731, AT1G75720, BPC6, AT2G38790, AT1G55760, AT4G20100, AT4G17990,
RPB5E, AT1G70000, AT3G61720, AT3G12502, AT3G24260, CDC25, AT1G22660, AT1G70250, MC6, AT2G05060, PP2C5, 5PTase12, CML30, AT5G55440, AT5G37160, AT4G21770, AGL105, AT2G41150, AT3G46800, AT4G21780, RPL24A, AT3G49970, AT5G07610, NAC073, AT2G03460,
AT1G26970, AT5G64500, PXY, AT1G54220, AT5G24940, AT3G45390, AT2G44330, ERF2, AT2G46170, AT2G42450, AT2G44360, NAP1;4, ABCA11, AT4G05540, AT1G49900, AT5G57960, AT5G51340, AT1G03740, U6-29, HVA22J, AT1G07615, GSTU25, AT5G24080, AT1G17620, AT4G04090,
WIH1, AT2G43960, AT1G30910, cpHsc70-2, AT1G26720, ACS8, SCPL15, AT2G32820, Tic20-IV, AT3G61389, AT1G16000, AT3G02590, AT4G09130, AATP1, GILT, SS3, ICK5, AT5G21105, AT3G22440, AT4G29420, GRF8, MIR399c, CAX7, AT1G09410, BBX9,
AT2G22201, AT5G54370, AT5G21080, AT4G13505, UMAMIT28, AT3G08530, MAP1B, HIR1, AT3G14970, AT4G33840, AT3G44955, OZF2, AT1G11510, AT4G17560, AT1G10050, AT1G14270, AT1G56400, AT1G21500, AT5G61670, UBP6, AT3G01324, AT2G30540, CLE9, AT1G71780, AT4G39900,
CRK13, PPa5, AT5G25930, AT3G45670, AT1G49390, AT3G01202, AT2G41770, AT5G41774, HAI1, OPR2, AT5G14990, AT5G03930, AT1G69990, BGAL8, AT3G29340, AT2G43230, AT5G24840, HEMA1, AT1G28880, RPS17, AT5G18970, SSL1, AT1G69470, HA4, AT4G03505,
PDLP7, PIPK11, AT5G24570, AT5G25330, AT3G08600, HA7, DRH1, TES, CHX14, AT1G49350, AT5G17350, AT1G79570, AT4G33900, AT5G64450, AT1G53640, AT2G43340, CASP5, AT2G43890, AT3G61035, AT2G31410, AT2G32070, AT5G03668, IRX3, CNGC7, AT1G47885,
ATCHX5, AT5G38610, chr31, AT3G50190, SYD, ROPGEF9, CSLG1, AT1G64107, PDK1, AT3G25550, TMN6, MIR822, AT3G14855, AT5G25475, AT1G12590, GCL2, ABCI9, AT1G34050, FKBP13, emb2731, AT4G17713, AT5G46640, AT4G31010, AT1G01170, AT5G06970,
AT4G36790, AT1G30350, RBL4, ALA2, AT2G34240, AT5G51180, AT1G13480, AT1G53705, AO1, SRC2, AT1G10800, AT3G54000, AT1G66920, CPK5, AT1G62170, PSD2, AT3G46870, SPPL5, HCF106, AT4G28330, LEA14, AT4G15040, AT3G50751, AT5G46490, EPR1,
AT5G56820, AT5G13350, AT1G28000, AT1G11240, AT4G31460, AT2G17710, AT3G45965, CRR41, AT1G33030, AT1G11572, AT3G18120, AT3G45330, LAC17, AT5G48510, MYB46, EXO70H1, AT2G42485, AT5G10730, AT3G25580, AT1G52910, AT4G01760, AT3G22030, AT1G71290, AT3G48020, AT1G67238,
AT1G33290, AT4G17210, AT1G16905, AT1G66130, AT5G49470, AT2G29360, AGL8, AT5G09850, AT1G78820, AT3G19300, PRXR1, AT3G28580, MEF22, AT5G52420, AT1G79480, AT2G19290, TRFL4, AT5G03452, MIR156h, AT1G09820, AT1G28260, AT5G44550, AT1G01390, AT2G34380, PAP22,
AT2G24310, AT5G55980, AT1G24580, AT4G03370, AT2G29800, PARC6, J20, RTM2, AT3G45540, SNL5, RTFL9, AT1G03670, TPX1, AT5G62150, AT4G33540, AT5G54130, ROPGAP3, ABCC7, CSLB01, AT3G15960, FBD1, AFO, RLP7, AT5G28190, AT3G07540,
AT3G58420, ACS2, AT1G04340, Iqd4, XIE, AT1G52550, AT1G28590, AT1G32250, UBC30, AT3G56510, HTA6, AT3G55920, NAC053, AT1G76780, AT5G03430, MIR167c, AT1G29465, AT1G13160, AT2G42180, CESA5, AT1G66900, AT5G38210, AT5G13340, AT4G39838, AT3G19508,
AT1G71370, PER64, AT4G11970, AT2G46490, AtCDC48B, AT3G19330, AT2G32320, AT1G19340, RALFL5, NAC077, SYP52, AT5G41740, SRP2, PERK5, AT2G20970, RBOHB, AT4G05265, AT1G58245, ABCA3, GGPS2, HEMA2, AT3G53550, AT2G23400, AT1G15450, AT3G45500,
JAL31, AT1G67520, EMB3123, CAX1, AT1G71015, CAN, AT3G48400, AT3G56410, MYB120, PAC, AT4G22265, ZPR4, AT3G03510, CRF7, AT5G11830, AT1G01471, AT3G29300, AT1G71140, MRH6, AT4G10820, RPS14, AT3G15770, AT3G12540, AT1G50450, IAA31,
AT4G03630, AT5G59055, AT1G27050, AT4G32790, AAC3, AT2G05330, AT1G28610, ASN3, SK21, AT1G49560, SP1L5, AT5G42490, AT3G16851, AT5G46105, AT5G49280, AT3G26580, MLO13, AT3G15610, AT1G35350, AT3G01322, AT5G38490, PTEN1, AT3G49055, AT2G20360, AT3G28190,
GLP10, AT4G28150, AT3G22720, AT4G20095, AT2G18370, AT3G13230, AT3G28610, AT5G20440, AT1G23040, AT3G58877, RLP30, STP6, AT1G58120, AT1G48510, AT5G37140, AUR3, NAC069, AT1G61710, AT5G56690, AT4G16095, TCH2, AT2G44760, AT1G09170, ABCB3, AT2G40910,
PGSIP1, AT3G45740, AT5G41765, AT4G22758, AT5G57070, TED6, RLP36, AT4G25070, AT3G04780, ETG1, AT4G19460, AT3G44760, ARI16, ATG2, AT3G49051, AT3G54130, AT2G44400, UGT75B1, AT1G20240, AT4G31070, PERK11, AT2G33850, AT2G29790, AT3G62840, AT2G21980,
AT2G44390, SRF4, PRMT10, TRFL1, AT3G01085, LEA7, AT4G02870, XTH18, AT1G65342, HBT, AT1G27290, KCS19, HIR2, AT5G33370, AT1G33710, EMB2271, AT1G69480, AT5G18910, RTFL11, AT1G53930, AT1G20120, AT3G19310, AT5G59250, TRM6, OBP2,
AT2G46140, AT1G29570, AT1G77932, ATLIG4, AT5G35640, AT3G03405, AT2G24390, MOP10, AT4G20200, AT1G58170, AT4G13220, AT1G70630, PYD4, LUL2, LRX1, SAMBA, VSR7, AT3G16930, TIL, AT3G08520, AT1G67020, AT3G60420, AT1G55040, AT1G31935, MAP70-5,
AT3G15040, AT1G03510, AT3G10585, AT5G66150, AT3G43580, RLP24, AT1G50970, IQD26, AT3G60410, AT3G16510, AT4G33070, AtRZ-1b, ARP2, AT2G27505, AT1G78210, HMA2, AT1G17080, AT1G11850, AT4G33610, AT5G10210, CYP704B1, AT2G21550, CPK17, AGP12, AT2G32500,
AT3G50400, CIPK13, AT1G74545, GATB, IQD30, AT1G79030, HB2, AT3G43623, TRM30, MAP2B, GSNAP, AT5G01734, TRXF2, AT4G37409, AT1G69430, AT2G36355, AT3G50835, SLAH2, DAZ2, AT2G18330, AT1G64320, AT3G04900, PIR121, AT1G04380, ILA,
AT4G14190, TBL19, FRS12, AT4G22470, AT4G27050, SHH1, AT3G21570, PDE247, AT1G67856, RLP20, AT1G07120, AT5G16286, AT1G55450, ATK3, AT1G29520, SVL4, LPLAT2, AT2G18196, AT1G80320, NAC094, AT2G45040, AT1G52780, AT1G72690, AT2G33300, CIPK17,
AT1G50070, AT1G13640, AGC2-1, AT3G05150, AT4G05240, AT2G41473, RIC5, WRKY20, AT3G11350, AT2G05294, AT1G47390, UGE3, CYL1, AT1G78940, AT4G25180, ROPGEF8, AT3G59170, AT5G18030, AT4G25290, AT4G28160, AT4G34770, IAA18, TY1, AT5G27945, AT1G29100,
SMAP2, CYP706A7, AT4G14530, AT2G01920, AT4G35510, AT2G32050, CNGC16, AT5G55650, AT3G59250, AT5G11325, AT3G58340, AT1G80470, AT5G61090, AT3G27865, XTH19, TAS3, AT3G15604, AT3G28570, AT4G00920, ANNAT4, AT3G13800, PUM21, AT4G34220, ATPMEPCRC, AT2G25510,
NAC050, AT3G19790, MGP4, AT3G45210, AT4G13840, AT5G20660, RMR1, HR4, AT3G18670, AT3G57800, AT3G15111, AT1G28040, SHT, MLP168, BIP3, VIM5, AT1G26650, AT5G16300, IRX9, ROPGEF10, AT1G02570, AT3G09550, FHY1, AT1G07550, CRK12,
AT5G16360, AT5G17980, AT1G78520, GSTU22, AT4G30030, GEX1, RRP41, AT4G18100, OFP3, AT3G45760, AT3G04545, AT1G32860, AT5G42850, NAC006, AT1G77730, AT1G70110, AT2G29452, AT5G27010, AT2G18270, AT1G32172, PHE1, AT1G13200, LCR54, AT5G57760, CBL7,
AT1G08340, SAL2, SK42, AT1G08040, AT1G26800, YKT61, MAP65-2, G3Pp2, AT3G19235, TIM17-1, FLS5, PQL3, RAB28, AT1G70640, GRH1, AT5G25420, AT3G52460, AT3G09020, AT1G64010, AT1G03230, AT5G20260, AT5G37920, SLK2, AT3G21000, RABC2A,
AT1G63010, AARE, AT3G24640, AT3G12420, RR17, AT4G24265, AT3G09320, AT3G05327, AT2G16300, AT1G50100, KUP5, AT2G38800, AT1G80380, AT3G27030, PUP1, AT4G11910, AT3G12775, BLH3, AT1G21470, AT5G51530, AT1G47280, CYP96A11, AT3G11280, AT4G05430, AT3G26880,
AT2G31345, BRH1, Nek7, AT5G48710, AT4G29030, EMB3119, AT5G07090, AT2G03610, GATA23, SNL1, AT2G39782, YUC8, AT1G52820, AT3G59260, THH1, UMAMIT20, AT3G51320, AT3G20200, AT1G22885, AT3G21130, AT5G52480, AT1G21529, SEC15A, AT3G10430, AT2G21640,
AT5G42010, AT4G26390, GT13, AT4G15810, AT3G20220, CRF5, AT1G31720, AT1G19390, DCAF1, AT1G62690, DREB2C, RLP55, ICK1, AT3G06780, AT5G57820, TAPX, AT3G11560, AT2G20760, BZIP49, AT2G43930, AT4G39290, AT4G00600, AT3G13845, AT3G05741, VPS9B,
AT1G19040, CNGC15, AT1G51970, AT3G60110, ATL63, AT3G47540, ENDO5, RKD2, AT4G33970, AT5G50230, ELF5A-3, IDA, NDP1, MYB16, AT1G03660, AT5G04000, AT1G53815, AT3G43750, AT1G75860, CRR28, VAG2, AT3G45730, AT2G15325, AT5G62970, AT5G53490,
NAT7, AT4G05494, CPK25, AT1G09870, CER7, AT4G02760, AT4G40085, IQD13, AT5G44300, AT1G61095, CEN2, AT3G19320, AT1G19990, AT5G42410, AT3G56360, AT4G28450, AT3G49810, PAP1, AT3G57790, DRT112, PRA8, EMB2217, AT1G19620, AT1G04970, ANX2,
SDH1-2, BCAT-1, HIPL2, G3Pp3, AT5G35370, NTRC, AT1G02575, AT4G01230, AT5G66050, AT4G10520, YSL2, AT1G68730, AT3G60328, AT3G46260, AT4G17260, LigB, RDUF1, AT5G03900, AT2G42300, AT1G21528, AT5G49320, AT2G05430, AT5G59050, CDKC;1, PRPL11,
AT4G35220, AT5G48690, AT3G17845, AT1G57690, AT5G25340, AT3G60050, AT3G11385, PIMT2, AT4G09120, GulLO7, AT3G61290, AT1G24210, AT2G25500, PTR5, GSL09, AT5G52780, AT1G26180, RTM3, AT3G26140, AT4G04690, AT4G10596, AT5G10690, AT1G11990, CLE1, AT3G28510,
AT2G02720, AT5G10530, PKS2, AT3G58450, AT4G38060, AT5G54010, AT1G12960, AT1G76460, AT2G24370, cPT5, LAC7, AT3G53650, AT3G63360, A7, AT3G45320, AT5G03990, BAG2, UGD2, EC1.3, AT3G10590, AT5G46530, AT4G18090, NAC042, AT4G08555, AT4G09690,
TIM50, ENO1, AT1G23530, AT2G44735, RR18, ABCA12, AT2G31725, AT5G56560, AT3G44510, AT4G11700, GRP5, AT3G20260, AT4G38100, ERH3, RABB1a, AT1G30670, AT-HSFA5, ABCA7, CYP89A9, CYP86C2, AT1G34570, AT3G59160, AT3G59840, AT2G43160, AT2G34540,
AT5G18540, AT3G52330, AT1G48870, APG8A, CYP71B34, AT3G52630, AT1G35330, AT3G45310, TPR13, ABCA6, RHS14, GASA2, AT1G11030, AT1G52680, AT4G35985, WRKY26, AT3G63006, AT1G27270, MGD1, AT5G67410, AT3G57960, AT4G39110, AT1G23710, AT3G21310, BG3,
AT1G04910, RGL2, AT4G13500, AT3G47180, AT3G08670, AT3G17626, ESP, DOR, DG1, AGL83, LCR55, RD19, AT3G24255, AT5G02385, MLO14, AT5G48500, AT5G67385, SK13, AL7, bZIP42, AT3G63290, AT3G21120, AT4G28460, TBL11, LPPbeta,
GUT15, AT1G08125, SmD3, SKIP5, AT5G57270, AT4G31615, AT5G46460, ABC4, AT4G37860, AT4G00560, AT5G12300, AT3G27050, AT5G02021, AT2G05320, AT4G34930, REM22, BGAL9, AT5G15110, AT3G45040, AT1G80230, CAM3, AT3G49725, AT2G34530, AT1G05990, AT5G67640,
AT5G51260, LYC, AT3G49890, AT5G60060, TPR12, CRK31, AT1G23560, MYB49, PI, AT3G42180, AT5G53770, AT3G45510, AT3G01030, AT3G54520, AT3G26350, AGP6, CSI1, AT5G44375, UGT71C4, AT3G53040, AT3G11600, LCR38, CAT4, AT2G29020, AT5G02170,
AT3G10440, AT3G60070, KAC2, OTP86, HA8, AT3G57950, AT4G08740, GPAT5, PRA7, AT3G46901, AT1G55690, AT5G38570, AT5G14602, FDM3, AT5G53240, AT4G24070, AT5G62840, AT2G18340, AT1G65710, APG5, AT4G09970, LTL1, AT4G23330, EXPA11, AT5G43020,
AT2G34170, AT3G05625, AT1G65170, NF-YB8, AT3G58210, AT5G44990, AT2G29870, AT2G28580, PI4K GAMMA 1, AT3G58410, AT5G51840, AT3G48450, AT3G04903, HCD1, AT1G29200, AT2G28810, RFL1, AT4G23580, AT1G32910, AT5G01120, AT5G54940, AT3G01620, WHY1, AT4G22754, AT1G77930,
MAP65-8, AT1G23510, ASL1, AT5G01070, AT1G33010, AT5G61890, AT3G16880, SUC9, AT1G42980, AT3G22690, AT3G18180, SPPL2, WRKY75, AT4G36560, GH9B16, AT2G37660, CRK36, LAC5, ABCB17, ABR1, AT2G23270, BUBR1, AT1G72580, ATL1F, AT5G18755,
AT1G59453, AT2G16530, AT1G13520, SYTB, AIRP1, AT5G55840, AIG1, AT1G57630, AT5G54375, AT4G30872, PLSP1, AT1G13755, AT1G68940, AT5G51360, AT5G24390, AT2G01560, AT1G08790, ELP, KOB1, AOX2, AT3G54040, AT5G24879, TDX, AT4G09630, NAP7,
3BETAHSD/D1, AT3G05950, AT1G15860, CERK1, SNC1, FAP3, AT2G41415, AT4G38495, AT5G38270, AT5G25320, AT2G28570, AT1G45688, AT4G09300, AT2G16018, AT5G64780, EDA1, PLL5, NAC041, AT2G29820, AT5G44950, AT1G23830, CYP96A14P, AT1G03960, AT3G57460, U1A,
TRP1, AT4G16930, SPL5, AT1G55460, AT1G20760, CLE10, AT2G25735, MAP65-9, GTE3, AT4G22560, AT2G35420, AT5G43390, AT2G42470, XIC, AT3G15290, AT3G59240, CESA9, FH3, DIR6, SAUR28, AT2G18721, KINESIN-13A, CSLB02, CYSB, AT5G10660,
AT5G55950, AT2G42910, AT4G12190, NBP35, AT2G24420, HB16, AT4G36610, AT1G70550, AT1G77480, AT2G37840, AT5G52330, AT3G52830, DUO3, AT5G07910, AT1G50580, AT5G08250, ABCG5, AT1G18382, AGL51, AT2G18860, AT4G14225, AT3G52350, CCL, AT4G13820, GLTP1,
ENODL1, AT4G00780, ENA, AT5G17090, ABO6, ERL2, AT3G56580, AT1G32470, PERK14, BCS1, AT1G80220, TET13, AT1G02670, AT3G63320, AT5G36190, AT2G29780, AT5G05945, AT4G22485, emb2410, NAC052, AT5G64220, AT1G73950, SCL21, AT5G28320, ARI12,
CIP4, AT3G11510, AT2G34010, AT3G26990, HDH, WIH3, AT4G13680, ROC4, HB24, AT1G53660, DLAH, SCRL27, SKIP3, AGC1.5, AT3G11285, DRP4A, AT5G57970, AT2G15740, AT2G43700, AT3G12860, AT3G01961, AT1G62680, AT2G45406, AT1G18470, HEMB1,
AT4G18920, AT2G36540, AT5G40690, AT5G40880, AT3G56230, PTAC16, CYP71B38, AT3G19230, AT1G23520, AT5G39940, CAD1, AT1G58122, AT4G26350, AT4G21630, AT5G15390, ABCA8, ARI10, AT4G30050, RUG3, AT3G53810, LpxD1, KLCR1, AT3G01316, AT5G65130, AT1G62820,
EMB2423, ILL5, AT4G09440, AT1G26390, AT3G58400, AT4G39345, RAP2.4, AT1G07190, AT4G04980, AT1G74620, AT5G15000, AT5G18850, AT5G58412, AT2G35900, RPK2, AT2G29860, PSB28, AT3G18680, AT4G03200, AT2G42520, BPS3, AT1G03520, APX3, AT5G65120, scpl29,
AT1G26410, AT2G42190, AT1G13485, AT1G73340, AT2G42370, BIGYIN, AT4G14615, DAR2, BAM3, AT3G10580, NACA5, AT5G02180, AT3G47010, RFC1, SPP2, ENODL20, AT2G38350, AT1G61360, AT2G34030, WAK5, AT2G33855, AT4G05270, AT5G61110, AT1G52855, AT1G60640,
AT3G03610, AT1G04990, YUC4, AT4G11680, AT1G78990, AT3G53320, AT2G05580, AT4G25740, AT1G06148, AT5G41540, AT1G57565, AT3G52320, OFP17, AT1G51900, AT2G40980, AT4G23510, AT3G02650, FBW2, CXE18, EDA36, BOR5, TOC75-I, AT3G25597, AT2G29040, AT5G38386,
AT1G50680, AT3G49305, AT3G50910, AT2G07000, IGMT4, ABAP1, PUR7, CRF8, AT1G69860, AT3G58820, AT2G41950, AT3G21680, MIR173, BHLH101, AT1G26200, BHLH100, AT2G05360, AT5G05900, AT5G25040, AT5G60080, ftsh10, AT2G22650, AT3G58020, AT5G48060, RABG3d,
AT3G50610, AT4G39810, XYLT, AT4G34330, AT1G43010, AT1G33530, ARV1, AT5G19473, AT2G27730, AT3G10320, AT4G36420, MES10, AT1G16180, CPK31, AT2G26850, AT4G24170, QWRF4, ARI9, AT1G20130, AT2G24380, AT1G28870, AT4G08360, AT3G58220, AT3G23760, AT4G30310,
AT1G79190, AT1G33925, AT5G05880, AT3G14170, AT2G46308, BXL2, AT5G62865, AT4G18501, EXPA10, BASL, CYP88A3, XCP2, DPD1, RGP3, AT4G21250, AT1G13920, AT1G72760, CYCD7;1, AT1G22670, AT1G73875, AT1G72800, SPT, AT3G04150, AT1G24420, VAT1,
AT4G26310, AT3G20510, AT4G19770, AT4G09100, ULI3, AT5G06790, GER1, AT1G13970, RHS19, AT2G41445, AT2G32600, AT1G06330, AT2G21480, PSF2, WOX10, AT1G67000, AT2G44930, SAUR29, AT5G05230, AT5G01030, OFP4, ESL1, AT5G11930, AT1G09880, AT1G63530,
TON1A, AT5G42510, AT1G50690, AT2G23830, AT4G27595, AT1G01630, UPI, AT5G17970, BAP2, AT3G58440, SRF5, PUP16, AT2G19920, AT5G25102, AT1G64330, CRK8, CXIP1, CCD8, PEX11D, AT3G46930, AT4G01810, AT3G60080, AT3G18170, AT2G03505, AT4G07932,
AT2G47560, AT3G05350, AT4G08910, AT4G09940, GA2OX8, SWI1, NAC023, AT1G07500, AT3G57250, CB5-C, PPR336, AT2G29220, CYP86C4, AT5G66070, AT5G26300, AT2G03250, AT4G11690, AT3G20978, AT4G16008, AT3G10680, C2, AT5G49350, SCRL23, AT2G02660, NRAMP6,
SAHH2, AT5G45320, AT1G74410, WRKY25, AT4G11580, AT1G65150, AT3G04550, VSR5, AT1G34420, HOL2, CIPK19

Regulon: NAC028 binding targets
Family: NAC
Product: NAC domain containing protein 28
GEO sample: GSM1925544
